PBMC-L3-CD4+ Effector Memory T 2
Homo sapiens, Enrichr library Azimuth 2023

Set type: marker genes of a cell type
Resource: https://azimuth.hubmapconsortium.org/

Genes (9):
- CD3D (CD3 delta subunit of T-cell receptor complex)
- CD3E (CD3 epsilon subunit of T-cell receptor complex)
- CD3G (CD3 gamma subunit of T-cell receptor complex)
- CD4 (CD4 molecule)
- CD40LG (CD40 ligand)
- IFNG-AS1 (IFNG regulatory antisense RNA 1)
- MALAT1 (metastasis associated lung adenocarcinoma transcript 1)
- TIGIT (T cell immunoreceptor with Ig and ITIM domains)
- TRAC (T cell receptor alpha constant)
